Organism: Homo sapiens
Source: Harmonizome dataset HMDB Metabolites of Enzymes
Set type: metabolite
Association: protein-metabolite associations by manual literature curation
Measurement: association by literature curation

Genes (80):
- ACAP1 (ArfGAP with coiled-coil, ankyrin repeat and PH domains 1)
- ASAP1 (ArfGAP with SH3 domain, ankyrin repeat and PH domain 1)
- ATP10A (ATPase phospholipid transporting 10A (putative))
- ATP10B (ATPase phospholipid transporting 10B (putative))
- ATP10D (ATPase phospholipid transporting 10D (putative))
- ATP11A (ATPase phospholipid transporting 11A)
- ATP11B (ATPase phospholipid transporting 11B (putative))
- ATP11C (ATPase phospholipid transporting 11C (ATP11C blood group))
- ATP8A1 (ATPase phospholipid transporting 8A1)
- ATP8A2 (ATPase phospholipid transporting 8A2)
- ATP8B1 (ATPase phospholipid transporting 8B1)
- ATP8B2 (ATPase phospholipid transporting 8B2)
- ATP8B3 (ATPase phospholipid transporting 8B3)
- ATP8B4 (ATPase phospholipid transporting 8B4 (putative))
- ATP9A (ATPase phospholipid transporting 9A)
- CAVIN2 (caveolae associated protein 2)
- INPP5D (inositol polyphosphate-5-phosphatase D)
- INPPL1 (inositol polyphosphate phosphatase like 1)
- PIGA (phosphatidylinositol glycan anchor biosynthesis class A)
- PIGB (phosphatidylinositol glycan anchor biosynthesis class B)
- PIGC (phosphatidylinositol glycan anchor biosynthesis class C)
- PIGF (phosphatidylinositol glycan anchor biosynthesis class F)
- PIGG (phosphatidylinositol glycan anchor biosynthesis class G (EMM blood group))
- PIGH (phosphatidylinositol glycan anchor biosynthesis class H)
- PIGL (phosphatidylinositol glycan anchor biosynthesis class L)
- PIGM (phosphatidylinositol glycan anchor biosynthesis class M)
- PIGN (phosphatidylinositol glycan anchor biosynthesis class N)
- PIGO (phosphatidylinositol glycan anchor biosynthesis class O)
- PIGQ (phosphatidylinositol glycan anchor biosynthesis class Q)
- PIGS (phosphatidylinositol glycan anchor biosynthesis class S)
- PIGT (phosphatidylinositol glycan anchor biosynthesis class T)
- PIGU (phosphatidylinositol glycan anchor biosynthesis class U)
- PIGV (phosphatidylinositol glycan anchor biosynthesis class V)
- PIGW (phosphatidylinositol glycan anchor biosynthesis class W)
- PIGX (phosphatidylinositol glycan anchor biosynthesis class X)
- PIGY (phosphatidylinositol glycan anchor biosynthesis class Y)
- PIGZ (phosphatidylinositol glycan anchor biosynthesis class Z (Gwada blood group))
- PIK3C3 (phosphatidylinositol 3-kinase catalytic subunit type 3)
- PIK3CA (phosphatidylinositol-4,5-bisphosphate 3-kinase catalytic subunit alpha)
- PIK3CB (phosphatidylinositol-4,5-bisphosphate 3-kinase catalytic subunit beta)
- PIK3CD (phosphatidylinositol-4,5-bisphosphate 3-kinase catalytic subunit delta)
- PIK3CG (phosphatidylinositol-4,5-bisphosphate 3-kinase catalytic subunit gamma)
- PIP4P1 (phosphatidylinositol-4,5-bisphosphate 4-phosphatase 1)
- PIP4P2 (phosphatidylinositol-4,5-bisphosphate 4-phosphatase 2)
- PISD (phosphatidylserine decarboxylase)
- PITPNA (phosphatidylinositol transfer protein alpha)
- PITPNB (phosphatidylinositol transfer protein beta)
- PITPNC1 (phosphatidylinositol transfer protein cytoplasmic 1)
- PITPNM1 (phosphatidylinositol transfer protein membrane associated 1)
- PITPNM2 (phosphatidylinositol transfer protein membrane associated 2)
- PITPNM3 (PITPNM family member 3)
- PLA1A (phospholipase A1 member A)
- PLCB1 (phospholipase C beta 1)
- PLCB2 (phospholipase C beta 2)
- PLCB3 (phospholipase C beta 3)
- PLCB4 (phospholipase C beta 4)
- PLCD1 (phospholipase C delta 1)
- PLCD3 (phospholipase C delta 3)
- PLCD4 (phospholipase C delta 4)
- PLCE1 (phospholipase C epsilon 1)
- PLCG1 (phospholipase C gamma 1)
- PLCG2 (phospholipase C gamma 2)
- PLCH1 (phospholipase C eta 1)
- PLCH2 (phospholipase C eta 2)
- PLCXD1 (phosphatidylinositol specific phospholipase C X domain containing 1)
- PLCXD2 (phosphatidylinositol specific phospholipase C X domain containing 2)
- PLCXD3 (phosphatidylinositol specific phospholipase C X domain containing 3)
- PLCZ1 (phospholipase C zeta 1)
- PLEKHA8 (pleckstrin homology domain containing A8)
- PLSCR1 (phospholipid scramblase 1)
- PLSCR2 (phospholipid scramblase 2)
- PLSCR3 (phospholipid scramblase 3)
- PLSCR4 (phospholipid scramblase 4)
- PLSCR5 (phospholipid scramblase family member 5)
- PLTP (phospholipid transfer protein)
- PREX1 (phosphatidylinositol-3,4,5-trisphosphate dependent Rac exchange factor 1)
- PTDSS1 (phosphatidylserine synthase 1)
- PTDSS2 (phosphatidylserine synthase 2)
- PTEN (phosphatase and tensin homolog)
- TPTE2 (transmembrane phosphoinositide 3-phosphatase and tensin homolog 2)

Gene set: PIP2(16:0/22:3(10Z,13Z,16Z))
Link: http://www.hmdb.ca/metabolites/HMDB10046
